Organism: Homo sapiens
Source: Enrichr library Rare Diseases GeneRIF ARCHS4 Predictions
Set type: genes associated with a disease
Resource: https://www.ncbi.nlm.nih.gov/gene/about-generif

Genes (200):
AC009336.19, ADGRA3, ADGRG1, ADGRL2, ADM2, ADNP, AFAP1L2, AFDN, AKT2, AMOTL1, ARID1A, ARID1B, ASCL1, ATOH8, ATP13A4, AURKB, BAHCC1, BCOR, BMP8A, C16orf89, CBX5, CCDC14, CCDC8, CCNF, CDCA3,
CDH16, CDH2, CDON, CHAF1B, CHD4, CHD6, CHD7, CKAP2, CKAP5, COL4A5, COL9A3, CREB3L2, CRYBG3, CSNK1E, CTD-2182N23.1, CTNND1, CYP26B1, DCAF7, DCHS1, DGKI, DIO1, DIO2, DMKN, EFNB2, EIF4G3,
ENAH, EP400, ESPL1, FAM167A, FGFRL1, FNDC1, FOXC1, FOXE1, FUBP1, FZD1, GALNT18, GLIS3, GPX3, GTF2I, GTF3C1, HCFC1, HECTD4, HERC2, HIRA, HMX1, HNRNPA1, HNRNPU, HOXA5, HOXB4, HOXB5,
HOXB6, HOXB8, HOXB9, HOXC4, HOXD13, HOXD4, HOXD9, HP1BP3, HUNK, HUWE1, IFT81, IGDCC4, ILF3, INPP5J, ISM1, ITGA9, IYD, KCNJ16, KCNQ1, KDM5B, KIAA1217, KIF15, KIF23, KIF26B, KIF4A,
KMT2A, KRT7, LIPG, LPCAT2, LRIG3, LRP2, LRP6, MACF1, MACROH2A2, MARCKSL1, MATN2, MDC1, MDK, MID1, MKI67, MMP15, MTCL2, MYH10, NALF2, NAV2, NEO1, NHSL1, NKX2-1, NONO, NPNT,
NSD2, NUSAP1, OBSL1, PAX8, PCBP2, PDE8B, PKHD1L1, PLEKHA5, PLPP3, POGZ, POR, PRC1, PRICKLE1, PRPF8, PRRC2B, PTPRM, RAI1, RAP1GAP, RAPGEF3, RBBP4, RBM28, RFC5, SALL1, SFPQ, SFTA3,
SIPA1L2, SLC25A29, SLC26A4, SLC26A7, SLC5A3, SLC5A5, SLC5A8, SLIT2, SMARCA4, SMARCC2, SMC1A, SMC4, SMO, SMOC2, SNCAIP, SORBS2, SORD, SOX9, SPEN, SPRING1, SRCAP, TANC1, TAOK1, TBX3, TENM4,
TG, TICRR, TJP1, TMEM98, TMPO, TOP2A, TP53BP1, TPO, TROAP, TRRAP, TSHR, TSPAN18, TSPAN6, UBR4, USP22, VANGL2, WDR72, YLPM1, ZCCHC14, ZNF462, ZNF503, ZNF532, ZNF618, ZNF664, ZNF704

Gene set: Thyroid agenesis
